# histone H3-K36 trimethylation

Organism: Homo sapiens
Source: miEAA, miRPathDB GO Biological process mature

microRNAs (1):
hsa-miR-21-5p
